Organism: Homo sapiens
Source: Enrichr library Rummagene kinases
Set type: gene sets mined from supplementary tables of open-access papers
Resource: https://rummagene.com/

Genes (25):
ABL2, AKT3, BRAF, CAMK2D, CBL, CBLC, CRK, CRKL, ERBB2, GSK3B, MAP2K4, MAPK1, MAPK10, MAPK8, MAPK9, PAK2, PIK3CA, PIK3R1, PIK3R3, PRKCA, PTK2, RAF1, RPS6KB1, SOS1, SOS2

Set: PMC7326039-Table 3.XLSX-ERBB2-Gene ERBB2
Study: PMC7326039
